Organism: Drosophila melanogaster
Source: Gene Ontology annotations
Aspect: biological process
Evidence codes: IBA biological aspect of ancestor; IEA electronic annotation; TAS traceable author statement

Genes annotated directly (1):
- ThrRS: involved in, TAS PMID:26761199; IEA; IBA

GO term: threonyl-tRNA aminoacylation
The process of coupling threonine to threonyl-tRNA, catalyzed by threonyl-tRNA synthetase. The threonyl-tRNA synthetase is a class-II synthetase. The activated amino acid is transferred to the 3'-OH group of a threonine-accetping tRNA.
Identifier: GO:0006435
Parent terms: is a tRNA aminoacylation for protein translation
